Organism: Drosophila melanogaster
Source: Gene Ontology annotations
Aspect: molecular function
Evidence codes: IBA biological aspect of ancestor; IC inferred by curator; IDA direct assay; IEA electronic annotation; IMP mutant phenotype; ISS sequence or structural similarity

Genes annotated directly (8):
- CG12780 (uncharacterized protein): enables, IEA
- CG30148 (uncharacterized protein): enables, IEA
- GNBP-like3 (GNBP-like 3): enables, IEA
- GNBP1 (Gram-negative bacteria binding protein 1): enables, IDA PMID:10827089; IMP PMID:15791270; IBA
- GNBP2 (Gram-negative bacteria binding protein 2): enables, IBA; ISS PMID:10827089
- GNBP3 (Gram-negative bacteria binding protein 3): enables, IBA; ISS PMID:10827089
- PGRP-SA (Peptidoglycan recognition protein SA): enables, IMP PMID:15791270
- Toll-7 (Toll-7): enables, IC PMID:22464169

Genes annotated directly: enables, IBA (22):
- lectin-37Db (lectin-37Db)
- CG14500 (uncharacterized protein)
- CG43797 (uncharacterized protein)
- lectin-22C (lectin-22C)
- CG15818 (uncharacterized protein)
- CG14499 (uncharacterized protein)
- CG43055 (uncharacterized protein)
- tfc (triforce)
- CG7763 (uncharacterized protein)
- lectin-21Ca (lectin-21Ca)
- Lectin-galC1 (Galactose-specific C-type lectin)
- lectin-29Ca (lectin-29Ca)
- lectin-24Db (lectin-24Db)
- lectin-21Cb (lectin-21Cb)
- CG15358 (uncharacterized protein)
- CG8343 (uncharacterized protein)
- lectin-37Da (lectin-37Da)
- CG14866 (uncharacterized protein)
- Sfp24F (Seminal fluid protein 24F)
- nw (narrow)
- CG12111 (uncharacterized protein)
- lectin-24A (lectin-24A)

Further genes annotated to more specific terms (10):
- PGRP-LB (Peptidoglycan recognition protein LB)
- PGRP-SB2 (Peptidoglycan recognition protein SB2)
- PGRP-SC1a (Peptidoglycan recognition protein SC1a)
- PGRP-LE (Peptidoglycan recognition protein LE)
- PGRP-SC1b (Peptidoglycan recognition protein SC1b)
- PGRP-SD (Peptidoglycan recognition protein SD)
- PGRP-SB1 (Peptidoglycan recognition protein SB1)
- PGRP-LD (Peptidoglycan recognition protein LD)
- PGRP-SC2 (Peptidoglycan recognition protein SC2)
- PGRP-LC (Peptidoglycan recognition protein LC)

GO term: pattern recognition receptor activity
Combining with a pathogen-associated molecular pattern (PAMP), a structure conserved among microbial species to initiate an innate immune response.
Identifier: GO:0038187
Synonyms: PRR; PRR activity
Parent terms: is a signaling receptor activity
Child terms with annotated genes: polysaccharide immune receptor activity (2); peptidoglycan immune receptor activity (11)
